GO term: phosphatase activator activity
Species: Bos taurus
Database: Gene Ontology annotations
Description: Binds to and increases the activity of a phosphatase.
Identifier: GO:0019211
Parent terms: is a enzyme activator activity; is a phosphatase regulator activity
Child terms with annotated genes: protein phosphatase activator activity (16)
Aspect: molecular function
Evidence codes: IEA electronic annotation

Genes annotated directly: enables, IEA (4):
PLEK, GTF2F1, ITGA1, PTPA

Further genes annotated to more specific terms (15):
- AMBRA1 (autophagy and beclin 1 regulator 1)
- B3GAT3 (beta-1,3-glucuronyltransferase 3)
- CALM2 (calmodulin 2)
- G3X6P7
- GNA12 (G protein subunit alpha 12)
- IGFBP3 (insulin like growth factor binding protein 3)
- PHACTR4 (phosphatase and actin regulator 4)
- PPP1R15A (protein phosphatase 1 regulatory subunit 15A)
- PPP2R5A (protein phosphatase 2 regulatory subunit B'alpha)
- PPP2R5D (protein phosphatase 2 regulatory subunit B'delta)
- PPP2R5E (protein phosphatase 2 regulatory subunit B'epsilon)
- PPP4R3A (protein phosphatase 4 regulatory subunit 3A)
- PPP4R3B (protein phosphatase 4 regulatory subunit 3B)
- TIPRL (TOR signaling pathway regulator)
- VRK3 (VRK serine/threonine kinase 3)
